PD081985
Homo sapiens, Probes & Drugs

Targets (4):
- CA1 (carbonic anhydrase 1): biochemical pActivity 7.48
- CA12 (carbonic anhydrase 12): biochemical pActivity 7.1
- CA2 (carbonic anhydrase 2): biochemical pActivity 6.91
- CA9 (carbonic anhydrase 9): biochemical pActivity 8.51
